negative regulation of integrin biosynthetic process
Mus musculus, miEAA, miRPathDB GO Biological process mature

microRNAs (2):
- mmu-miR-664-3p
- mmu-miR-503-5p
